# GIMEN

Organism: Homo sapiens
Source: Harmonizome dataset DepMap CRISPR Gene Dependency
Set type: cell line
Association: gene-cell line associations by sensitivity of cell line to gene knockdown
Measurement: relative cell proliferation

Neuroblastoma cell line (Cancer Dependency Map)

Genes (795):
HMX1, TNFRSF11A, RGS5, LRRC4, DOCK9, ZXDB, HDHD2, FUT9, PTPN3, COL27A1, STEAP4, PDGFB, PIERCE1, ALDH1A3, RNF144A, VWC2, FAM13C, SERPINB7, NME9, PRSS8, OXCT2, DECR1, LAMB2, HELB, WDFY2,
MPZ, LXN, DCLK2, MIMS2, GDF3, PLOD2, REP15, SUCLG2, AMPD2, KLK14, HSF2BP, ARHGAP20, CACNG8, GDF9, TCTN2, CADPS2, IFNL2, MVP, SYAP1, IGFBP4, ADGRF3, RPL10L, CMSS1, LAMP2, SH2D5,
KRTAP8-1, LSP1, PLA1A, TAS2R9, B3GALT1, FGF22, STAT1, MUC21, SCN9A, EFNA2, KIAA1586, ZC3HAV1L, CRTAM, ZNF667, ZNF558, ABCA5, DMRT1, ABCA10, UPP2, ADRB1, LMTK2, TAS2R60, SHFL, TTC8, GNG7,
ABI2, RESF1, BHLHE23, SNX30, ARHGAP44, SAGE1, STAG3, MCTP2, TRIM67, ATP4A, ABHD3, GOLGB1, GJA9, CDH22, KCNJ8, RIMS3, NUPR1, IFI27, UQCC6, QTRT2, FMN1, STXBP5L, NLRC4, CFAP184, DRD1,
CDH9, ANPEP, SYCE1L, ALS2CL, SH3BP5, LIPK, NPFFR1, TMEM64, ZNF792, CCL21, FAM162B, MAN2B2, CREG2, TRPV5, LMTK3, PRKCH, RSAD2, SGCZ, CIB2, SUSD3, APH1B, ZSWIM5, POPDC2, ATOSA, RC3H2,
KCNK15, CRIP3, SLC2A9, CEACAM21, RTL8A, CPLX3, ACY1, DLX4, PRDM8, DIO3, SDS, OLFM2, VSIG8, FBXO15, HLA-DQB2, PTGFR, DPP10, LMBRD1, LPP, HBE1, NICOL1, CHRNA10, CCNJL, ZBTB34, VSIR,
SIAE, LRRIQ1, H2BC1, TYW5, PLCD4, CIB1, SLC52A3, DENND5B, SV2B, OSMR, KLHL36, P2RX2, DNAAF1, CCDC171, GPR146, SLA2, PDCD1, SMPDL3A, GALNTL6, CST1, LETM2, NKD1, GZF1, FAM110A, SMIM11,
RAB40A, ACOT13, FAM199X, C9orf40, ANKAR, TMEM210, PTPRT, CYP21A2, MGP, CFC1B, DHX32, XPC, TRIM7, FFAR4, CHRNE, DEFA4, TRIM69, SPINDOC, FAM193A, UBXN7, OPRM1, FFAR2, RHOBTB1, OTOP2, ITGB2,
PPP4R3B, EDNRB, ADGRB3, RNASE2, FCRL2, GPR26, EPS15, MED12L, RFX1, S100A1, MACROH2A2, CLEC18A, PRCD, BBX, TTLL9, CHCT1, LCTL, PRRG4, MGAM, CRLF3, ATP10A, SLC35B3, CC2D2A, BBS2, COL23A1,
RPRML, SPATA31A1, NCF2, MISO1, KYNU, SEMA6B, PACSIN1, IGF2BP3, PHPT1, MBD1, RAB23, ANKRD46, TTLL5, PNCK, BNIPL, PAIP2B, TDRP, FGF10, HLA-DPB1, VSIG10, RSPH4A, NME7, KRTAP19-4, TCAP, RGS11,
LMNB2, PPP1R17, HDAC10, LCE6A, FAM177B, ALX4, ITGA9, GOLM1, YIPF2, LIPE, ELAPOR1, WNT6, TMOD2, DOP1B, AKAP9, SLC41A1, SLC39A3, ABHD18, SYNC, NOD1, NPW, MOXD1, TIMP4, SEC24D, HAT1,
ABCD3, FKBP1B, ASPH, ANOS1, GPR143, CEP76, TNFRSF13C, SH3KBP1, ZNF32, PSPN, CYLC2, MYH1, TRIML1, SLC13A4, MAP3K6, SZRD1, SPAG17, MIEF1, NHLRC3, PNMA1, NIT1, SPRY1, FAM117A, RNF217, CDH12,
TULP1, ZBTB49, CPB1, SPMIP2, COL6A2, SYDE2, MC2R, SLC25A21, CAPN15, SPATA33, GRID2IP, CEMIP2, TERF2IP, ST8SIA4, CFH, LPIN2, CHSY1, BCHE, UBD, LILRA4, COQ10A, DEPTOR, NAT2, KDM1A, OCIAD1,
TAX1BP3, SPECC1L, INMT, SLC35E4, ANKRD34B, TEX12, OR52J3, NEO1, DSG2, CBX4, PZP, DPPA4, APOA1, MCC, KLF14, MARCHF1, ZNF200, UNC80, SORBS1, EHD4, MAPK11, CACNA2D3, BTBD17, SNPH, SRA1,
PDCD4, MOB1B, TLR8, RGL2, ZNF554, FCER2, EOGT, KCNAB1, NPHP1, HOXD10, ARMC1, CCDC110, PCNX2, KCTD1, OPA3, TTC12, LYRM2, ADGRG1, SLC2A5, RAD51AP1, RNF32, DCUN1D3, AFAP1L2, RNF115, RAB11FIP5,
SMPD1, RAG2, CLRN1, ASPDH, ZNF106, PCDHB2, CDC20B, H4C16, PRSS48, RSPO3, PRRX2, SLC35G2, IFIT2, GABRG2, GOLM2, ARHGEF3, ZNF655, SYT16, OTP, TCEANC2, IL4I1, KCNJ16, SSH1, GPR137C, SLC16A4,
DEFB136, FAM234A, ZBTB4, ITPRID1, LMF1, PATE1, CATSPERB, LRRTM1, LANCL1, UBAP1L, UGT3A1, PJA1, P2RY13, ARFGAP1, ATOH8, DHRS3, FAM131B, PTH2R, SOX13, BBS12, CAPNS1, PLEKHG4, SPIN3, CEACAM6, ITM2B,
FGF11, CDK14, FXYD1, FGF18, NDST3, H2BC17, SPMIP7, TAS2R41, BARHL2, SYNDIG1L, OR1L4, SCRT2, ACER2, NSD2, FLYWCH1, SLITRK6, TEKT4, MANBA, SORT1, KRTAP21-3, LYPLAL1, CLRN2, INSYN2B, ZNF778, SLC9A2,
MBOAT2, HYCC1, ACOT9, SLC30A7, CNOT6L, GPR39, TXNRD2, HLA-DQA2, DES, OCLN, GPR101, LRRC7, RNF167, SLFN13, KLHL35, SMIM2, ZNF683, PAQR8, ASTL, ZNF439, TARM1, TXNDC8, AADACL2, NET1, OR8B4,
OR6P1, FAM81B, C5orf34, BABAM1, DENND2C, CALM3, OR5M11, ZDHHC7, NTRK2, NRG1, TMCC3, CLTA, OR1A2, DEFB115, OR4B1, PCDHGB6, GAPDHS, FSTL4, ADGRG3, RSRP1, OAZ2, ARTN, UCMA, IRF3, C1QL1,
OR5AN1, GDPD5, PCGF2, ZNF420, CXCL2, FAM53A, MYCBPAP, CFAP43, CIMIP4, MTERF2, OR56B4, TCHP, CLDN17, UGGT2, PDE6B, CNTROB, C1QC, SPACA1, AKR1B15, NBPF3, C10orf67, SLC9A4, MRAP2, FBP1, TMEM151B,
PLEKHA8, DGCR2, ZNF449, LIMD1, KRT32, SSMEM1, SALL3, EEF1D, PIH1D2, TNIK, GRAP2, CTSW, ZNF850, ARL8B, PRRC2C, AMIGO2, ZMYND19, FAXC, MTARC2, FTCD, TPBGL, PLEKHG4B, PAQR9, SOWAHD, MLN,
SSTR3, ABCA4, ZFP62, DEFB134, ISM2, TXNDC2, LMBR1L, DPYSL5, HTR2A, RBMS2, LUZP4, SNX31, NUDT16L1, WDR35, IL31, HSBP1, ZNF502, SNX2, IFT70B, GSDMB, HDIP1, CLPS, FBXW4, LRIG1, LRCH2,
TSACC, KANK1, CACNA1G, PRR14L, COA1, TMEM154, SLC19A3, PHF20, TEX14, INSL5, TNFSF18, ARV1, TMEM128, LPCAT1, DCHS1, ARL4D, XG, GNG4, PXDN, SRPK2, IFNA10, OR52M1, SETX, TP53I13, CNTNAP5,
SERF2, PODN, GZMA, IRX4, PCYOX1L, GULP1, KCNJ9, HPGD, SMAP2, ZNF512B, SLC60A2, ZNF451, SCARF1, RAB27A, H2BC26, ITGA5, TRAK1, DGKQ, ABCB4, RSPO4, PPP2R5B, ATP1A2, DLEC1, OR1F1, GABRA3,
RDH14, NHLH2, EPHB6, LAMB4, CRAT, KCNJ4, BLMH, ABLIM3, HDHD3, H3C4, ROGDI, FLRT1, PGF, TREX2, LBR, MTMR12, FBXO8, TSC22D1, NECTIN1, ZBP1, PEBP4, THOP1, SLC12A2, EIF4G3, IGFBP3,
CLMB, ZDHHC18, ABCA13, ERMN, TDRD10, FAM47E, ACP1, SDR39U1, NMBR, OR8I2, USH2A, ADGRL3, ALDH6A1, C3orf70, HMGB4, MYH8, TOX2, PAX1, CCNYL1, PEAK1, SPDEF, ACO1, NLN, FRZB, PLCZ1,
GAL, HMGA2, FIGN, OTOR, ATP2B3, FOXN3, SLC50A1, MSANTD3, PCDHGA5, SLC16A13, PFKFB1, ZNF250, UGT3A2, TLE5, RHCE, GRK4, DUSP3, SOX30, CLDN9, LRRC71, CIMAP3, APLP2, CXCR6, ZNF622, NRBF2,
TRAF7, OR6C6, LANCL3, GABBR1, WFDC6, BPHL, NUDT3, MSRB2, RGS1, STRADB, MYADML2, AP3S2, LIPT2, BPNT2, OR4C11, ODAPH, MMP3, MTO1, LHX6, NRM, FAM169A, SLC35D1, AGBL4, CRYBB1, PAGE2,
CCDC71L, IL6R, ZNF532, ZC3H10, ERO1A, MPP1, PNPLA2, HOXC9, CGRRF1, PLS1, ULK1, FATE1, ULK2, CKS2, SAXO5, VNN1, SCGB3A1, CEP170, MYO1B, AKTIP, NDRG1, CILP2, HOXB8, ATOH7, CLDN15,
ZZZ3, ARL14EPL, RANBP6, ANKRD61, OR6Q1, TMEM223, MTNR1B, RIMKLB, HS3ST2, RNF41, NAALADL1, SPEF2, RCE1, LCN12, BCLAF3, IFI27L1, TNR, KRT1, ITGA11, CPS1, ABCB11, CD8A, PCDHB3, IGSF23, AGFG2,
OR1L3, PCDHB13, OTUD1, MACROH2A1, FOXO4, HESX1, TRHDE, GALNT13, EHBP1, EMILIN3, ZDHHC8, GABBR2, HES1, KCNH7, ETV1, FUT6, NWD1, DHCR24, CSRNP1, PCNX3

Link: https://depmap.org/portal/cell_line/ACH-001344
